# PLD5

Organism: Homo sapiens
Source: miEAA, miRTarBase mature

microRNAs (25):
- hsa-miR-937-5p
- hsa-miR-516b-5p
- hsa-miR-924
- hsa-miR-645
- hsa-miR-6730-5p
- hsa-miR-3925-5p
- hsa-miR-3123
- hsa-miR-3978
- hsa-miR-329-5p
- hsa-miR-219a-1-3p
- hsa-miR-627-5p
- hsa-miR-505-5p
- hsa-miR-378a-5p
- hsa-miR-3929
- hsa-miR-8081
- hsa-miR-4311
- hsa-miR-6730-3p
- hsa-miR-2114-3p
- hsa-miR-5684
- hsa-miR-1303
- hsa-miR-1908-3p
- hsa-miR-4665-3p
- hsa-miR-3117-5p
- hsa-miR-6823-3p
- hsa-miR-4478
